melibiose transport
Escherichia coli K-12, Gene Ontology annotations

The directed movement of melibiose into, out of or within a cell, or between cells, by means of some agent such as a transporter or pore. Melibiose is the disaccharide 6-O-alpha-D-galactopyranosyl-D-glucose.

Identifier: GO:0015769
Parent terms: is a disaccharide transport
Aspect: biological process
Evidence codes: IDA direct assay

Genes annotated directly (1):
- melB (melibiose:H(+)/Na(+)/Li(+) symporter): acts upstream of or within, IDA PMID:6319412
